microRNA set: deoxyribonucleoside monophosphate biosynthetic process (GO:0009157)
Species: Mus musculus
Database: miEAA, GO Annotations indirect mature

microRNAs (2):
- mmu-miR-3065-5p
- mmu-miR-338-5p
